# P-type calcium transporter activity (GO:0005388)

Organism: Homo sapiens
Source: miEAA, GO Annotations indirect mature

microRNAs (148):
hsa-miR-483-3p hsa-miR-20a-5p hsa-miR-4441 hsa-miR-7106-3p hsa-miR-642a-5p hsa-miR-3171 hsa-miR-8485 hsa-miR-6817-3p hsa-miR-7110-3p hsa-miR-3909 hsa-miR-6883-5p hsa-miR-1226-3p hsa-miR-4465 hsa-miR-548ar-3p hsa-let-7a-5p hsa-miR-8085 hsa-let-7f-5p hsa-miR-6754-5p hsa-miR-197-3p hsa-miR-127-5p hsa-miR-671-5p hsa-miR-1238-3p hsa-miR-3183 hsa-miR-548a-3p hsa-miR-1277-5p
hsa-miR-26b-5p hsa-miR-1249-5p hsa-miR-4282 hsa-miR-4290 hsa-miR-181d-5p hsa-miR-4739 hsa-miR-92a-3p hsa-miR-150-5p hsa-miR-3133 hsa-miR-6892-3p hsa-let-7b-5p hsa-miR-100-5p hsa-miR-6785-5p hsa-miR-5011-5p hsa-miR-4728-5p hsa-miR-15b-5p hsa-miR-5193 hsa-miR-2276-5p hsa-miR-6891-3p hsa-miR-5697 hsa-miR-513a-3p hsa-miR-6752-3p hsa-miR-6130 hsa-miR-1236-3p hsa-miR-944
hsa-miR-186-5p hsa-miR-6792-3p hsa-miR-181b-5p hsa-miR-216b-3p hsa-miR-877-3p hsa-miR-6884-3p hsa-miR-4786-3p hsa-miR-6731-5p hsa-miR-575 hsa-miR-6852-3p hsa-miR-31-5p hsa-miR-6806-5p hsa-miR-4723-3p hsa-miR-532-3p hsa-miR-3941 hsa-miR-181c-5p hsa-miR-4733-3p hsa-miR-6133 hsa-miR-6797-5p hsa-miR-6886-3p hsa-let-7c-5p hsa-miR-5582-3p hsa-miR-204-5p hsa-miR-142-3p hsa-miR-30e-5p
hsa-miR-30c-5p hsa-miR-106b-5p hsa-miR-6873-3p hsa-miR-25-3p hsa-miR-4270 hsa-miR-4469 hsa-miR-938 hsa-miR-3606-3p hsa-miR-18a-3p hsa-miR-6749-3p hsa-miR-6769b-3p hsa-miR-7113-3p hsa-miR-362-3p hsa-miR-6083 hsa-miR-3185 hsa-miR-26a-5p hsa-miR-329-3p hsa-miR-1297 hsa-miR-335-5p hsa-miR-511-3p hsa-miR-1-3p hsa-miR-6845-3p hsa-miR-519d-3p hsa-miR-17-5p hsa-miR-4691-5p
hsa-miR-548e-3p hsa-miR-3157-3p hsa-miR-488-5p hsa-miR-6760-5p hsa-miR-221-3p hsa-miR-615-3p hsa-miR-181a-5p hsa-miR-660-3p hsa-miR-484 hsa-miR-190a-3p hsa-miR-4676-5p hsa-miR-4747-3p hsa-miR-32-5p hsa-miR-568 hsa-miR-2116-3p hsa-miR-21-5p hsa-miR-1321 hsa-miR-6129 hsa-miR-4756-5p hsa-miR-4510 hsa-miR-498-5p hsa-miR-4495 hsa-miR-6734-3p hsa-miR-874-3p hsa-miR-223-5p
hsa-miR-4789-3p hsa-miR-218-5p hsa-miR-670-3p hsa-miR-548az-3p hsa-miR-20b-5p hsa-miR-452-3p hsa-miR-6072 hsa-miR-6881-3p hsa-miR-30b-5p hsa-miR-30a-5p hsa-miR-4713-5p hsa-miR-651-3p hsa-miR-548f-3p hsa-miR-513c-3p hsa-miR-423-5p hsa-miR-93-5p hsa-miR-2355-3p hsa-miR-4781-5p hsa-miR-149-3p hsa-miR-6127 hsa-miR-92b-3p hsa-miR-676-3p hsa-miR-30d-5p
